Disease: Infantile Severe Myoclonic Epilepsy
Species: Homo sapiens
Database: DisGeNET, all sources
UMLS: C0751122
Class: Disease or Syndrome

Score 0.3 or more (13):
SCN1A SCN9A STXBP1 GABRG2 SCN1B SCN2A PCDH19 GABRA1 PMP22 POMC RAPGEF2 TNRC6A SAMD12

Score below 0.1, mostly text-mined (49):
- ADRA1D (adrenoceptor alpha 1D)
- KCNQ2 (potassium voltage-gated channel subfamily Q member 2)
- PVALB (parvalbumin)
- SCN8A (sodium voltage-gated channel alpha subunit 8)
- GABRB3 (gamma-aminobutyric acid type A receptor subunit beta3)
- KCNQ3 (potassium voltage-gated channel subfamily Q member 3)
- POLG (DNA polymerase gamma, catalytic subunit)
- SCN2B (sodium voltage-gated channel beta subunit 2)
- SST (somatostatin)
- ACHE (acetylcholinesterase (Yt blood group))
- ALDH7A1 (aldehyde dehydrogenase 7 family member A1)
- CACNA1A (calcium voltage-gated channel subunit alpha1 A)
- CACNB4 (calcium voltage-gated channel auxiliary subunit beta 4)
- CHD2 (chromodomain helicase DNA binding protein 2)
- CSTB (cystatin B)
- CYP2C19 (cytochrome P450 family 2 subfamily C member 19)
- E2F1 (E2F transcription factor 1)
- EPHA5 (EPH receptor A5)
- FOXG1 (forkhead box G1)
- FOXM1 (forkhead box M1)
- MTOR (mechanistic target of rapamycin kinase)
- GABRA2 (gamma-aminobutyric acid type A receptor subunit alpha2)
- GABRD (gamma-aminobutyric acid type A receptor subunit delta)
- GAPDH (glyceraldehyde-3-phosphate dehydrogenase)
- OPN1MW (opsin 1, medium wave sensitive)
- IGF1 (insulin like growth factor 1)
- MECP2 (methyl-CpG binding protein 2)
- RPS19 (ribosomal protein S19)
- SCN7A (sodium voltage-gated channel alpha subunit 7)
- SLC2A1 (solute carrier family 2 member 1)
- SLC12A2 (solute carrier family 12 member 2)
- CDKL5 (cyclin dependent kinase like 5)
- TLR1 (toll like receptor 1)
- VIP (vasoactive intestinal peptide)
- EPM2A (EPM2A glucan phosphatase, laforin)
- CACNA1G (calcium voltage-gated channel subunit alpha1 G)
- GPR55 (G protein-coupled receptor 55)
- GPHN (gephyrin)
- B3GNT2 (UDP-GlcNAc:betaGal beta-1,3-N-acetylglucosaminyltransferase 2)
- CPLX1 (complexin 1)
- TSPYL4 (TSPY like 4)
- EJM2 (epilepsy, juvenile myoclonic 2)
- SLC12A5 (solute carrier family 12 member 5)
- PRRT2 (proline rich transmembrane protein 2)
- QTGAL (queuosine-tRNA galactosyltransferase)
- ARX (aristaless related homeobox)
- OPN1MW2 (opsin 1, medium wave sensitive 2)
- LINC01672 (long independently transcribed non-coding RNA 1672)
- OPN1MW3 (opsin 1, medium wave sensitive 3)
